Organism: Homo sapiens
Source: miEAA, GO Annotations indirect mature

microRNAs (103):
- hsa-miR-103a-3p
- hsa-miR-106a-3p
- hsa-miR-106a-5p
- hsa-miR-106b-5p
- hsa-miR-107
- hsa-miR-1193
- hsa-miR-122-3p
- hsa-miR-1224-3p
- hsa-miR-1225-5p
- hsa-miR-1244
- hsa-miR-1245b-3p
- hsa-miR-1261
- hsa-miR-1281
- hsa-miR-1301-3p
- hsa-miR-17-5p
- hsa-miR-186-5p
- hsa-miR-1976
- hsa-miR-208a-5p
- hsa-miR-208b-5p
- hsa-miR-20a-5p
- hsa-miR-20b-5p
- hsa-miR-26b-5p
- hsa-miR-302a-3p
- hsa-miR-302b-3p
- hsa-miR-302c-3p
- hsa-miR-302d-3p
- hsa-miR-302e
- hsa-miR-3121-5p
- hsa-miR-3130-3p
- hsa-miR-3133
- hsa-miR-3194-5p
- hsa-miR-3663-5p
- hsa-miR-3682-5p
- hsa-miR-371a-5p
- hsa-miR-371b-5p
- hsa-miR-372-3p
- hsa-miR-372-5p
- hsa-miR-373-3p
- hsa-miR-373-5p
- hsa-miR-378a-5p
- hsa-miR-421
- hsa-miR-4253
- hsa-miR-4275
- hsa-miR-4279
- hsa-miR-432-3p
- hsa-miR-433-3p
- hsa-miR-4470
- hsa-miR-4485-5p
- hsa-miR-4506
- hsa-miR-450b-5p
- hsa-miR-4703-3p
- hsa-miR-4705
- hsa-miR-4709-5p
- hsa-miR-4719
- hsa-miR-4722-3p
- hsa-miR-4731-3p
- hsa-miR-4731-5p
- hsa-miR-4789-5p
- hsa-miR-4790-3p
- hsa-miR-4793-3p
- hsa-miR-4801
- hsa-miR-4802-3p
- hsa-miR-490-5p
- hsa-miR-497-3p
- hsa-miR-5047
- hsa-miR-5089-5p
- hsa-miR-512-3p
- hsa-miR-5197-5p
- hsa-miR-519d-3p
- hsa-miR-520a-3p
- hsa-miR-520b-3p
- hsa-miR-520c-3p
- hsa-miR-520d-3p
- hsa-miR-520e-3p
- hsa-miR-520g-3p
- hsa-miR-520h
- hsa-miR-526b-3p
- hsa-miR-544a
- hsa-miR-548aa
- hsa-miR-548ap-3p
- hsa-miR-548t-3p
- hsa-miR-5589-5p
- hsa-miR-5683
- hsa-miR-6131
- hsa-miR-616-5p
- hsa-miR-619-5p
- hsa-miR-640
- hsa-miR-6506-5p
- hsa-miR-6516-5p
- hsa-miR-6727-3p
- hsa-miR-6747-3p
- hsa-miR-6778-3p
- hsa-miR-6782-3p
- hsa-miR-6790-3p
- hsa-miR-6807-5p
- hsa-miR-6821-3p
- hsa-miR-6843-3p
- hsa-miR-6848-3p
- hsa-miR-6849-3p
- hsa-miR-6862-5p
- hsa-miR-7156-3p
- hsa-miR-767-5p
- hsa-miR-93-5p

microRNA set: azole transmembrane transport (GO:0045117)
